GO term: histone H3K14ub reader activity
Species: Canis lupus familiaris
Database: Gene Ontology annotations
Description: A histone reader that recognizes a histone H3 ubiquitinated at lysine 14.
Identifier: GO:0140258
Synonyms: H3-K14ub reader activity
Parent terms: is a histone H3 reader activity
Aspect: molecular function
Evidence codes: IEA electronic annotation

Genes annotated directly (1):
- DNMT1 (DNA methyltransferase 1): enables, IEA
